rRNA processing
Aspergillus nidulans FGSC A4, Gene Ontology annotations

Any process involved in the conversion of a primary ribosomal RNA (rRNA) transcript into one or more mature rRNA molecules.

Identifier: GO:0006364
Parent terms: is a RNA processing; is a rRNA metabolic process; part of ribosome biogenesis
Child terms with annotated genes: rRNA modification (25); maturation of 5.8S rRNA (53); maturation of LSU-rRNA (38); endonucleolytic cleavage of tricistronic rRNA transcript (SSU-rRNA, 5.8S rRNA, LSU-rRNA) (32); maturation of 5S rRNA (1); rRNA 5'-end processing (18); maturation of SSU-rRNA (68); rRNA 3'-end processing (13); snoRNA release from pre-rRNA (1)
Aspect: biological process
Evidence codes: IBA biological aspect of ancestor; IEA electronic annotation; ISS sequence or structural similarity

Genes annotated directly (1):
- grc3 (polynucleotide 5'-hydroxyl-kinase): involved in, ISS

Genes annotated directly: involved in, IEA (44):
ANIA_00133, ANIA_00310, ANIA_00647, ANIA_00745, ANIA_00767, ANIA_00796, ANIA_01175, ANIA_01215, ANIA_02147, ANIA_02759, ANIA_03313, ANIA_03657, ANIA_04232, ANIA_04298, ANIA_04460, ANIA_04616, ANIA_05711, ANIA_05865, ANIA_05871, ANIA_05875, ANIA_06082, ANIA_06822, ANIA_07143, ANIA_07458, ANIA_08247,
ANIA_08834, ANIA_10055, ANIA_10200, ANIA_10719, ANIA_10798, efg1, erb1, has1, LSM4, nop58, pin4, rex4, rpL3, rvb2, sik1, spb1, tif6, utp25, ytm1

Genes annotated directly: involved in, IBA; IEA (11):
ANIA_07503 ANIA_05789 ANIA_06902 drs1 ANIA_00475 ANIA_06171 ANIA_04771 ANIA_09398 ANIA_04648 ANIA_08293 dbp4

Genes annotated directly: involved in, IBA (17):
- ANIA_00074 (EBP2 family rRNA-processing protein)
- ANIA_00189 (RNase P/RNase MRP complex subunit)
- ANIA_00282 (uncharacterized protein)
- ANIA_00757 (tRNA (cytosine-C5-)-methyltransferase)
- ANIA_02258 (RIX1/PELP1 family protein)
- ANIA_03455 (rRNA-processing protein UTP22)
- ANIA_03739 (protein snxA)
- ANIA_03760 (LYAR-type C2HC zinc finger protein)
- ANIA_04777 (ribosomal 40S subunit protein S27)
- ANIA_04916 (ribosomal 40S subunit protein S7)
- ANIA_10943 (ribosome biogenesis protein NOP53)
- ANIA_11224 (ribonuclease III)
- dbp2
- dbp3 (RNA-dependent ATPase DBP3)
- dbp8 (ATP-dependent RNA helicase dbp8)
- ipi1
- rrp3 (RNA-dependent ATPase rrp3)

Further genes annotated to more specific terms (102):
- ANIA_00124 (protein kinase RIO2)
- ANIA_00237 (NPA1/URB1 family protein)
- ANIA_00247 (ribosome biosynthesis protein KRE33)
- ANIA_00305 (snoRNA-binding rRNA-processing protein DIP2)
- ANIA_00350 (FAM207/SLX9 family protein)
- ANIA_00625 (rRNA (cytosine-C5-)-methyltransferase RCM1)
- ANIA_00637 (putative ATP-dependent RNA helicase DBP6)
- ANIA_00695 (uncharacterized protein)
- ANIA_00843 (40S ribosomal protein uS7)
- ANIA_00984 (pseudouridine synthase PUS7)
- ANIA_01164 (rRNA-processing protein SAS10)
- ANIA_01228 (60S ribosomal uL29 domain-containing protein)
- ANIA_01319 (uncharacterized protein)
- ANIA_01434 (snoRNA-binding rRNA-processing protein NOP14)
- ANIA_01474 (rRNA-processing endoribonuclease)
- ANIA_01957 (TrmH family RNA methyltransferase)
- ANIA_01983 (uncharacterized protein)
- ANIA_01992 (U4/U6-U5 snRNP complex subunit SNU66)
- ANIA_02077 (ribosome biosynthesis protein ENP2)
- ANIA_02079 (pre-rRNA-processing TSR2 family protein)
- ANIA_02252 (uncharacterized protein)
- ANIA_02292 (uncharacterized protein)
- ANIA_02437 (Rpp14/Pop5 family protein)
- ANIA_02693 (uncharacterized protein)
- ANIA_03038 (rRNA 2'-O-methyltransferase fibrillarin-like protein)
- ANIA_03056 (small subunit rRNA maturation protein TSR4)
- ANIA_03652 (ribonuclease P protein subunit p40)
- ANIA_03812 (exosome non-catalytic core subunit SKI6)
- ANIA_03938 (putative HEAT repeat protein (DRIM))
- ANIA_04065 (KRI1 family protein)
- ANIA_04073 (ribosomal 40S subunit protein S12)
- ANIA_04226 (rRNA-processing protein SOF1)
- ANIA_04412 (ATP-dependent RNA helicase MTR4)
- ANIA_04456 (ribosomal RNA-processing protein RRP9)
- ANIA_04471 (putative 60S ribosome biogenesis protein Mak11)
- ANIA_04617 (exosome non-catalytic core subunit RRP40)
- ANIA_04631 (ribonuclease P subunit p20 family protein)
- ANIA_05001 (uncharacterized protein)
- ANIA_05010 (snoRNA-binding rRNA-processing protein UTP6)
- ANIA_05520 (60S ribosomal protein eL8)
- ANIA_06085 (putative ATP-dependent RNA helicase (Hrh1))
- ANIA_06088 (uncharacterized protein)
- ANIA_06111 (exosome non-catalytic core subunit RRP45)
- ANIA_06244 (exosome non-catalytic core subunit RRP42)
- ANIA_06265 (WDR46/Utp7 family WD40 repeat domain-containing protein)
- ANIA_06266 (small subunit rRNA maturation protein TSR1)
- ANIA_06334 (GTPase BMS1)
- ANIA_06363 (protein kinase RIO1)
- ANIA_06495 (uncharacterized protein)
- ANIA_06585 (ATP-dependent RNA helicase ECM16)
- ANIA_06612 (ribosome biosynthesis protein MAK16)
- ANIA_06632 (40S ribosomal protein eS28)
- ANIA_06679 (ribosomal 40S subunit protein S13)
- ANIA_07107 (60S ribosomal uL30 domain-containing protein)
- ANIA_07566 (RNA exonuclease)
- ANIA_08073 (rRNA (cytosine-C5-)-methyltransferase NOP2)
- ANIA_08183 (snoRNA-binding rRNA-processing protein PWP2)
- ANIA_08253 (rRNA-binding endoribonuclease)
- ANIA_08254 (snoRNP complex protein nop10)
- ANIA_08491 (ribosome biosynthesis protein NIP7)
- ANIA_08724 (WW domain binding protein 11)
- ANIA_08849 (25S rRNA (uracil2634-N3)-methyltransferase)
- ANIA_08860 (nucleoside triphosphates FAP7)
- ANIA_09468 (40S ribosomal protein uS9)
- ANIA_10052 (rRNA-binding ribosome biosynthesis protein UTP23)
- ANIA_10232 (BUD22 family protein)
- ANIA_10348 (oligoribonuclease)
- ANIA_10406 (exosome non-catalytic core subunit RRP4)
- ANIA_10590 (Sas10/Utp3/C1D family protein)
- ANIA_10712 (H/ACA ribonucleoprotein complex subunit GAR1/NAF1)
- ANIA_10721 (RNA methylation protein TRM112)
- ANIA_10865 (rRNA-processing FCF1 family protein)
- ANIA_10936 (pseudouridine synthase family protein)
- ANIA_10940 (uncharacterized protein)
- ANIA_11250 (exosome non-catalytic core subunit CSL4)
- bfr2
- cbf5 (pseudouridine synthase swoC)
- dbp10
- dbp7 (putative ATP-dependent RNA helicase)
- dbp9 (ATP-dependent DNA/RNA helicase)
- esf2
- lcp5 (small subunit rRNA maturation protein LCP5)
- mak5 (putative ATP-dependent RNA helicase mak5)
- mrd1 (RNA-binding ribosome biosynthesis protein MRD1)
- mrh4 (ATP-dependent RNA helicase)
- noc4 (ribosome biosynthesis protein NOC4)
- nop12 (rRNA-processing protein NOP12)
- nop7 (mRNA-binding ribosome synthesis protein NOP7)
- nop9 (RNA-binding RNA processing protein NOP9)
- nsa2
- pno1
- rai1
- rex3 (protein rex3)
- rok1 (RNA-dependent ATPase ROK1)
- rpl37
- rps19
- rps21 (40S ribosomal protein eS21)
- rrp36 (rRNA-processing protein rrp36)
- S10a (40S ribosomal protein uS10)
- spb4 (putative ATP-dependent RNA helicase spb4)
- ura7 (small subunit rRNA maturation protein UTP4)
- utp10 (snoRNA-binding rRNA-processing protein UTP10)
